GO term: 3-hydroxyanthranilate 3,4-dioxygenase activity
Species: Rattus norvegicus
Database: Gene Ontology annotations
Description: Catalysis of the reaction: 3-hydroxyanthranilate + O2 = cis,cis-2-amino-3-(3-oxoprop-1-enyl)but-2-enedioate + H+.
Identifier: GO:0000334
Parent terms: is a oxidoreductase activity, acting on single donors with incorporation of molecular oxygen, incorporation of two atoms of oxygen
Aspect: molecular function
Evidence codes: IBA biological aspect of ancestor; IDA direct assay; IEA electronic annotation; ISO sequence orthology

Genes annotated directly (1):
- Haao (3-hydroxyanthranilate 3,4-dioxygenase): enables, IDA PMID:2940338; IDA PMID:3112306; IDA PMID:9870556; IEA; 2 more
